Contracture of the proximal interphalangeal joint of the 4th finger
Homo sapiens, Human Phenotype Ontology gene annotations

Chronic loss of joint motion of the proximal interphalangeal joint of the 4th finger due to structural changes in non-bony tissue. That is, the PIP joint of a fourth finger is bent (flexed) and cannot be straightened actively or passively. It is thus a chronic loss of joint motion due to structural changes in muscle, tendons, ligaments, or skin that prevents normal movement.

Identifier: HP:0009276
Synonyms: 4th finger camptodactyly; Camptodactyly of the 4th finger; Camptodactyly of the ring finger
Parent terms: is a Joint contracture of the 4th finger; is a Camptodactyly of finger

Genes with this phenotype in their diseases (5):
- ASXL3 (ASXL transcriptional regulator 3): Bainbridge-Ropers syndrome (OMIM:615485, 1/12)
- TLK2 (tousled like kinase 2): intellectual developmental disorder, autosomal dominant 57 (OMIM:618050, 1/2)
- KDM5B (lysine demethylase 5B): intellectual developmental disorder, autosomal recessive 65 (OMIM:618109, 1/3)
- TBX2 (T-box transcription factor 2): vertebral anomalies and variable endocrine and T-cell dysfunction (OMIM:618223, 3/4)
- ERI1 (exoribonuclease 1): Hoxha-Aliu syndrome (OMIM:620662, 1/1)
